Gene class: mRNA capping
Species: Homo sapiens
Database: Human Protein Atlas

Genes (7):
- RAMAC (RNA guanine-7 methyltransferase activating subunit)
- NCBP1 (nuclear cap binding protein subunit 1)
- RNMT (RNA guanine-7 methyltransferase)
- NCBP3 (nuclear cap binding subunit 3)
- CMTR1 (cap methyltransferase 1)
- RNGTT (RNA guanylyltransferase and 5'-phosphatase)
- CMTR2 (cap methyltransferase 2)
